chromosome organization
Sus scrofa, Gene Ontology annotations

A process that is carried out at the cellular level that results in the assembly, arrangement of constituent parts, or disassembly of chromosomes, structures composed of a very long molecule of DNA and associated proteins that carries hereditary information. This term covers covalent modifications at the molecular level as well as spatial relationships among the major components of a chromosome.

Identifier: GO:0051276
Synonyms: chromosome organisation; DNA condensation
Parent terms: is a organelle organization
Child terms with annotated genes: nucleotide-excision repair, DNA damage recognition (1); sister chromatid segregation (108); transcription-dependent tethering of RNA polymerase II gene DNA at nuclear periphery (8); sister chromatid cohesion (37); chromosome condensation (23); telomere organization (62); maintenance of DNA repeat elements (4); kinetochore organization (27); chromosome organization involved in meiotic cell cycle (35); synaptonemal complex organization (16); DNA conformation change (14); broken chromosome clustering (2)
Aspect: biological process
Evidence codes: IBA biological aspect of ancestor; IEA electronic annotation; ISS sequence or structural similarity

Genes annotated directly (4):
- BANF2 (BANF family member 2): involved in, IBA
- BANF1 (barrier to autointegration nuclear assembly factor 1): involved in, IBA
- MYC (MYC proto-oncogene, bHLH transcription factor): involved in, IEA; ISS
- A0A287ADF8: involved in, IBA

Genes annotated directly: involved in, IEA (25):
CDCA8, CENPC, CENPT, CENPW, CIP2A, GEM, GTF2B, HASPIN, INO80, NDC80, NPPC, NPR2, PRM2, PTTG1, RB1, SMC1A, SMC1B, SMC2, SMC3, SMC4, SMC5, SMCHD1, TERF1, TOPBP1, WAPL

Further genes annotated to more specific terms (259):
PRKDC, PIF1, ZW10, TOP2B, XRCC1, F2Z5K9, CENPX, CEP192, STAG3, TOP3B, DDX11, EML4, RPA1, TOP1, TOP3A, ERCC1, PTGES3, CHMP1A, NBN, TOP2A, LDB1, CENPN, POGZ, FBXO47, MAD1L1,
DCLRE1C, SGO2, KIF3B, CENPH, HMGB1, TPX2, ZNF365, H1-0, POT1, MTERF1, NUP62, NUP133, NUP155, H1-6, SGO1, LOC102159861, MRE11, A0A8W4FKF4, SKA3, MAJIN, PSMC3IP, IHO1, STAG1, MEIOC, NCAPH2,
PCID2, NSL1, BUB1B, RFFL, H1-10, XRCC6, AURKB, TFPT, CENPA, MZT1, BECN1, GAR1, SKA1, APEX1, CENPE, HUS1, DSCC1, NUP160, KIF11, MUS81, HORMAD2, NCAPG, TERB2, MSH3, NUDC,
MISP, RAE1, RAD51C, STN1, ZBTB48, CUL3, CDT1, CDCA5, SMC6, CCDC61, KIF2C, HMBOX1, KNSTRN, MAU2, MSH2, REC8, DKC1, NHEJ1, STAG2, ZWINT, KASH5, A0A5G2R093, ACD, CHEK2, DSP,
MIS12, PRODH2, CHMP2A, RAB11A, KPNB1, RECQL4, ATM, TEX11, UPF1, ESPL1, WRN, SYCP1, DNA2, CCDC66, TERF2IP, CDC23, OIP5, HORMAD1, C1H14orf39, KIF18B, C1orf146, SYCE2, MEIOB, ABL1, PRC1,
ATR, RAN, DMC1, A0A287B5T7, NCAPD2, LRRC34, HHEX, CTC1, CHMP5, CDK2, H3-3A, MAP9, ARHGEF10, TRIP13, EHMT2, A0A4X1U928, HMGB2, NIPBL, TERF2, MEI4, H1-7, RAD21, RACGAP1, ESCO2, WRAP53,
KIF22, DCLRE1B, SKA2, A0A287BKF7, MEIKIN, NCAPD3, RRS1, TCF7L2, KMT5A, PPP2R5C, RANGRF, PPP2R1B, NOP10, BUB1, PHF13, MIS18A, DFFB, LATS1, ZNF207, ERCC4, SPICE1, BCCIP, KATNB1, HJURP, SPDL1,
AKAP8L, NUF2, NAA50, PRICKLE1, PSRC1, XRCC3, BAG6, NSMCE2, KIF18A, SLX4, MAP10, KIF23, ESCO1, TEX12, NUSAP1, FANCD2, ANKRD53, RTEL1, KIF4A, KIFC1, CENPP, PLK1, ERN2, F1RX69, SYCE1,
SLX1A, SPAG5, KLHL22, TERB1, VPS4B, KIF14, AXIN2, ABRAXAS1, PPP2R1A, NCAPG2, SUN1, CENPK, MND1, XRCC5, PPP2R5D, H1-8, TINF2, NCAPH, XPA, DLGAP5, TEX14, INO80C, SYCE1L, MCMBP, TEP1,
CLASP1, SPATA22, ACTL6A, TUBG2, PDS5B, RHOA, BLM, A0A8W4FM65, CENPI, NUP98, RIF1, SUGT1, SHOC1, A0A8W4F7R9, TOP1MT, WRAP73, INO80D, SYCE3, BRCA2, VPS4A, MASTL, UHRF1, CHMP6, EME2, AKAP8,
FBXW7, ABRAXAS2, TERT, CHMP4A, NUP107, RAD50, NFRKB, CHMP2B, CENPO
